# Abnormal shape of the palpebral fissure

Organism: Homo sapiens
Source: Human Phenotype Ontology gene annotations

The presence of an abnormal shape of the palpebral fissure.

Genes with this phenotype in their diseases (4):
- EHMT1 (euchromatic histone lysine methyltransferase 1): Kleefstra syndrome due to a point mutation (ORPHA:261652, occasional)
- KMT2C (lysine methyltransferase 2C): Kleefstra syndrome due to a point mutation (ORPHA:261652, occasional)
- LMX1B (LIM homeobox transcription factor 1 beta): 9q33.3q34.11 microdeletion syndrome (ORPHA:495818, very frequent)
- STXBP1 (syntaxin binding protein 1): 9q33.3q34.11 microdeletion syndrome (ORPHA:495818, very frequent)

Further genes annotated to more specific terms (68):
- PUM1 (pumilio RNA binding family member 1)
- SNORD115-1 (small nucleolar RNA, C/D box 115-1)
- PWRN1 (Prader-Willi region non-protein coding RNA 1)
- MKRN3-AS1 (MKRN3 antisense RNA 1)
- PALB2 (partner and localizer of BRCA2)
- FOXL2 (forkhead box L2)
- MYT1L (myelin transcription factor 1 like)
- RNF2 (ring finger protein 2)
- FANCM (FA complementation group M)
- RAD51C (RAD51 paralog C)
- NDN (necdin, MAGE family member)
- DNM1 (dynamin 1)
- MAPK1 (mitogen-activated protein kinase 1)
- PUF60 (poly(U) binding splicing factor 60)
- XRCC2 (X-ray repair cross complementing 2)
- NSD2 (nuclear receptor binding SET domain protein 2)
- HNRNPH2 (heterogeneous nuclear ribonucleoprotein H2)
- SNORD116-1 (small nucleolar RNA, C/D box 116-1)
- FANCG (FA complementation group G)
- PHIP (PHIP subunit of CUL4-Ring ligase complex)
- FANCL (FA complementation group L)
- FANCI (FA complementation group I)
- IFT74 (intraflagellar transport 74)
- FANCB (FA complementation group B)
- CLCN3 (Cl-/H+ antiporter 3)
- FANCA (FA complementation group A)
- GTF3C3 (general transcription factor IIIC subunit 3)
- RFWD3 (ring finger and WD repeat domain 3)
- FRYL (FRY like transcription coactivator)
- SYT1 (synaptotagmin 1)
- BRIP1 (BRCA1 interacting DNA helicase 1)
- ANKRD17 (ankyrin repeat domain 17)
- PMM2 (phosphomannomutase 2)
- OCA2 (OCA2 melanosomal transmembrane protein)
- KAT5 (lysine acetyltransferase 5)
- NSDHL (NAD(P) dependent 3-beta-hydroxysteroid dehydrogenase NSDHL)
- RAD51 (RAD51 recombinase)
- ERCC4 (ERCC excision repair 4, endonuclease catalytic subunit)
- FANCD2 (FA complementation group D2)
- SNHG14 (small nucleolar RNA host gene 14)
- UBE2A (ubiquitin conjugating enzyme E2 A)
- CCDC47 (coiled-coil domain containing 47)
- BRCA2 (BRCA2 DNA repair associated)
- AHDC1 (AT-hook DNA binding motif containing 1)
- SIM1 (SIM bHLH transcription factor 1)
- FANCE (FA complementation group E)
- FAAP100 (FA core complex associated protein 100)
- HERC2 (HECT and RLD domain containing E3 ubiquitin protein ligase 2)
- FANCF (FA complementation group F)
- SLX4 (SLX4 structure-specific endonuclease subunit)
- UBE2T (ubiquitin conjugating enzyme E2 T)
- BRCA1 (BRCA1 DNA repair associated)
- SNRPN (small nuclear ribonucleoprotein polypeptide N)
- MAD2L2 (mitotic arrest deficient 2 like 2)
- NAA60 (N-alpha-acetyltransferase 60, NatF catalytic subunit)
- PWAR1 (Prader Willi/Angelman region RNA 1)
- KIF15 (kinesin family member 15)
- PPFIA3 (PPFI scaffold protein A3)
- NPAP1 (nuclear pore associated protein 1)
- RNU4-2 (RNA, U4 small nuclear 2)
- CHD1 (chromodomain helicase DNA binding protein 1)
- KATNB1 (katanin regulatory subunit B1)
- PIGB (phosphatidylinositol glycan anchor biosynthesis class B)
- MAGEL2 (MAGE family member L2)
- BRF1 (BRF1 general transcription factor IIIB subunit)
- FANCC (FA complementation group C)
- AGO1 (argonaute RISC component 1)
- MKRN3 (makorin ring finger protein 3)

Identifier: HP:0200005
Synonyms: Abnormal morphology of the palpebral fissure; Abnormal shape of the opening between the eyelids
Parent terms: is a Abnormality of the palpebral fissures
Child terms with annotated genes: S-shaped palpebral fissures (3); Almond-shaped palpebral fissure (65)
